eclabion
Mus musculus, Mouse Genome Informatics, Mammalian Phenotype annotations of single-gene genotypes

an outward turning of the inner surface of the lip

Identifier: MP:0003773
Synonyms: eclabium; eversion of a lip; everted lip; everted lips; outward turned lip; outward turned lips
Parent terms: is a abnormal lip morphology

Genes whose perturbation gives this phenotype (2):
- Abca12 (ATP-binding cassette, sub-family A member 12): Abca12<tm1Shzu>/Abca12<tm1Shzu> PMID:18632686
- Pnpla1 (patatin-like phospholipase domain containing 1): Pnpla1<tm1a(KOMP)Wtsi>/Pnpla1<tm1a(KOMP)Wtsi> PMID:28369476
